Organism: Homo sapiens
Source: Enrichr library Orphanet Augmented 2021
Set type: genes associated with a disease
Resource: http://www.orphadata.org/

Genes (101):
- ABCA2 (ATP binding cassette subfamily A member 2)
- ACAP3 (ArfGAP with coiled-coil, ankyrin repeat and PH domains 3)
- ADD1 (adducin 1)
- ADGRL1 (adhesion G protein-coupled receptor L1)
- AGAP1 (ArfGAP with GTPase domain, ankyrin repeat and PH domain 1)
- AHDC1 (AT-hook DNA binding motif containing 1)
- AMIGO1 (adhesion molecule with Ig like domain 1)
- APC2 (APC regulator of Wnt signaling pathway 2)
- ARHGAP35 (Rho GTPase activating protein 35)
- ATN1 (atrophin 1)
- BACE1 (beta-secretase 1)
- BTBD2 (BTB domain containing 2)
- CACNB1 (calcium voltage-gated channel auxiliary subunit beta 1)
- CD99L2 (CD99 molecule like 2)
- CIC (capicua transcriptional repressor)
- CLIP3 (CAP-Gly domain containing linker protein 3)
- CLSTN1 (calsyntenin 1)
- CRTC1 (CREB regulated transcription coactivator 1)
- CTIF (cap binding complex dependent translation initiation factor)
- DCTN1 (dynactin subunit 1)
- DLG4 (discs large MAGUK scaffold protein 4)
- DNAJB2 (DnaJ heat shock protein family (Hsp40) member B2)
- EVI5L (ecotropic viral integration site 5 like)
- FAIM2 (Fas apoptotic inhibitory molecule 2)
- FAM168A (family with sequence similarity 168 member A)
- FAM219A (family with sequence similarity 219 member A)
- FBXO31 (F-box protein 31)
- GDI1 (GDP dissociation inhibitor 1)
- GIT1 (GIT ArfGAP 1)
- HAPLN2 (hyaluronan and proteoglycan link protein 2)
- HDAC5 (histone deacetylase 5)
- IQSEC2 (IQ motif and Sec7 domain ArfGEF 2)
- IQSEC3 (IQ motif and Sec7 domain ArfGEF 3)
- KCTD2 (potassium channel tetramerization domain containing 2)
- LCNL1 (lipocalin like 1)
- LGI4 (leucine rich repeat LGI family member 4)
- LTBP3 (latent transforming growth factor beta binding protein 3)
- MAP1A (microtubule associated protein 1A)
- MAP3K10 (mitogen-activated protein kinase kinase kinase 10)
- MAPK3 (mitogen-activated protein kinase 3)
- MAPK8IP1 (mitogen-activated protein kinase 8 interacting protein 1)
- MAPK8IP3 (mitogen-activated protein kinase 8 interacting protein 3)
- MAPRE3 (microtubule associated protein RP/EB family member 3)
- MECP2 (methyl-CpG binding protein 2)
- MEGF8 (multiple EGF like domains 8)
- MLLT1 (MLLT1 super elongation complex subunit)
- MPRIP (myosin phosphatase Rho interacting protein)
- MTSS2 (MTSS I-BAR domain containing 2)
- MTURN (maturin, neural progenitor differentiation regulator homolog)
- NACAD (NAC alpha domain containing)
- NFIX (nuclear factor I X)
- NISCH (nischarin)
- NLGN2 (neuroligin 2)
- NPTXR (neuronal pentraxin receptor)
- NRBP2 (nuclear receptor binding protein 2)
- NSMF (NMDA receptor synaptonuclear signaling and neuronal migration factor)
- NYAP1 (neuronal tyrosine phosphorylated phosphoinositide-3-kinase adaptor 1)
- PACS2 (phosphofurin acidic cluster sorting protein 2)
- PCBP4 (poly(rC) binding protein 4)
- PHF2 (PHD finger protein 2)
- PI4KA (phosphatidylinositol 4-kinase alpha)
- PINK1 (PTEN induced kinase 1)
- PIP4K2B (phosphatidylinositol-5-phosphate 4-kinase type 2 beta)
- PIP5K1C (phosphatidylinositol-4-phosphate 5-kinase type 1 gamma)
- PKD1 (polycystin 1, transient receptor potential channel interacting)
- PLPPR2 (phospholipid phosphatase related 2)
- PNMA8B (PNMA family member 8B)
- POU6F1 (POU class 6 homeobox 1)
- PRRC2B (proline rich coiled-coil 2B)
- PRRT1 (proline rich transmembrane protein 1)
- PSD2 (pleckstrin and Sec7 domain containing 2)
- RAB11FIP3 (RAB11 family interacting protein 3)
- RAB3A (RAB3A, member RAS oncogene family)
- RGS11 (regulator of G protein signaling 11)
- RNF112 (ring finger protein 112)
- RUSC2 (RUN and SH3 domain containing 2)
- SEMA6C (semaphorin 6C)
- SEPTIN5 (septin 5)
- SKI (SKI proto-oncogene)
- SLC22A17 (solute carrier family 22 member 17)
- SLC25A23 (solute carrier family 25 member 23)
- SMARCD3 (SWI/SNF related BAF chromatin remodeling complex subunit D3)
- SNPH (syntaphilin)
- SNTA1 (syntrophin alpha 1)
- SPTBN4 (spectrin beta, non-erythrocytic 4)
- TEF (TEF transcription factor, PAR bZIP family member)
- THRA (thyroid hormone receptor alpha)
- TLE5 (TLE family member 5, transcriptional modulator)
- TMEM8B (transmembrane protein 8B)
- TMEM94 (transmembrane protein 94)
- TOM1L2 (target of myb1 like 2 membrane trafficking protein)
- TPPP (tubulin polymerization promoting protein)
- TRIM3 (tripartite motif containing 3)
- VPS26B (VPS26 retromer complex component B)
- WDTC1 (WD and tetratricopeptide repeats 1)
- ZBTB4 (zinc finger and BTB domain containing 4)
- ZBTB47 (zinc finger and BTB domain containing 47)
- ZCCHC24 (zinc finger CCHC-type containing 24)
- ZER1 (zyg-11 related cell cycle regulator)
- ZHX3 (zinc fingers and homeoboxes 3)
- ZNF358 (zinc finger protein 358)

Set: Resistance to thyroid hormone due to a mutation in thyroid hormone receptor alpha ORPHA:566231
